Organism: Homo sapiens
Source: Gene Ontology annotations
Aspect: biological process
Evidence codes: IBA biological aspect of ancestor; IEA electronic annotation; ISS sequence or structural similarity

Genes annotated directly (1):
- EFCAB7 (EF-hand calcium binding domain 7): involved in, ISS; IBA; IEA

GO term: positive regulation of protein localization to ciliary membrane
Any process that activates or increases the frequency, rate or extent of protein localization to ciliary membrane.
Identifier: GO:1903569
Synonyms: positive regulation of protein localisation in ciliary membrane; positive regulation of protein localisation to ciliary membrane; positive regulation of protein localization in ciliary membrane; up regulation of protein localisation in ciliary membrane; up regulation of protein localisation to ciliary membrane; up regulation of protein localization in ciliary membrane
Parent terms: is a positive regulation of protein localization to cilium; is a regulation of protein localization to ciliary membrane; is a positive regulation of protein localization to cell periphery; is a positive regulation of protein localization to membrane
Regulates: positively regulates protein localization to ciliary membrane
